Organism: Rattus norvegicus
Source: Gene Ontology annotations
Aspect: cellular component
Evidence codes: ISO sequence orthology

Genes annotated directly (1):
- Casp4 (caspase 4): part of, ISO

GO term: non-canonical inflammasome complex
An inflammasome complex containing CASP4, known as caspase-11 (Casp11) in mouse, which assembles upon cytosolic lipopolysaccharide-binding and directly activates Gasdermin-D (GSDMD).
Identifier: GO:0160074
Parent terms: is a protein-containing complex; part of cytosol
